GO term: genitalia morphogenesis
Species: Mus musculus
Database: Gene Ontology annotations
Description: The process in which the anatomical structures of genitalia are generated and organized. The genitalia are the organs of reproduction or generation, external and internal.
Identifier: GO:0035112
Parent terms: is a developmental process involved in reproduction; is a animal organ morphogenesis; part of genitalia development
Child terms with annotated genes: embryonic genitalia morphogenesis (4); internal genitalia morphogenesis (1); external genitalia morphogenesis (2); female genitalia morphogenesis (3); male genitalia morphogenesis (5)
Aspect: biological process
Evidence codes: IEA electronic annotation; IMP mutant phenotype; ISO sequence orthology

Genes annotated directly (4):
- Ctnnb1 (catenin beta 1): acts upstream of or within, IMP PMID:18635608
- Neurog1 (neurogenin 1): involved in, IEA; ISO
- Npr2 (natriuretic peptide receptor 2): involved in, IMP PMID:25012822
- Tifab (TRAF-interacting protein with forkhead-associated domain, family member B): involved in, IEA; ISO

Further genes annotated to more specific terms (13):
- Ar (androgen receptor)
- Fgf10 (fibroblast growth factor 10)
- Klhl10 (kelch-like 10)
- Lrp6 (low density lipoprotein receptor-related protein 6)
- Nipbl (NIPBL cohesin loading factor)
- Nkx3-1 (NK3 homeobox 1)
- Rbp4 (retinol binding protein 4, plasma)
- Ror2 (receptor tyrosine kinase-like orphan receptor 2)
- Shh (sonic hedgehog signaling molecule)
- Sycp2 (synaptonemal complex protein 2)
- Tcf7 (transcription factor 7, T cell specific)
- Tcf7l2 (transcription factor 7 like 2, T cell specific, HMG box)
- Trp63 (transformation related protein 63)
